Gene list: hsa-miR-429
Species: Homo sapiens
Database: Harmonizome dataset TargetScan Predicted Nonconserved microRNA Targets
Description: microRNA 429. microRNAs (miRNAs) are short (20-24 nt) non-coding RNAs that are involved in post-transcriptional regulation of gene expression in multicellular organisms by affecting both the stability and translation of mRNAs. miRNAs are transcribed by RNA polymerase II as part of capped and polyadenylated primary transcripts (pri-miRNAs) that can be either protein-coding or non-coding. The primary transcript is cleaved by the Drosha ribonuclease III enzyme to produce an approximately 70-nt stem-loop precursor miRNA (pre-miRNA), which is further cleaved by the cytoplasmic Dicer ribonuclease to generate the mature miRNA and antisense miRNA star (miRNA*) products. The mature miRNA is incorporated into a RNA-induced silencing complex (RISC), which recognizes target mRNAs through imperfect base pairing with the miRNA and most commonly results in translational inhibition or destabilization of the target mRNA. The RefSeq represents the predicted microRNA stem-loop. [provided by RefSeq, Sep 2009] (NCBI Entrez Gene Database, 554210)
Link: http://www.targetscan.org/cgi-bin/targetscan/vert_70/targetscan.cgi?mirg=hsa-miR-429
Set type: microRNA
Association: target gene-microRNA associations predicted using nonconserved miRNA seed sequences
Measurement: association by computational motif search

Genes (352):
FASTKD3, PABIR3, GLRX3, SCN8A, PICALM, WNT16, EXOSC3, ERICH4, SNRPB2, IGSF10, RO60, FUNDC1, DLC1, MCFD2, PPHLN1, RAB33B, SLC25A27, ITGA1, KYNU, CYP11B1, LRRC40, COG6, PMM1, PATE4, UBAC2,
PRKN, PROK2, IPO7, TIFA, DNAI7, ZNF326, NRXN1, STK4, KCNMB1, MFAP5, GPRASP2, NOL12, FAM227B, SLC35B4, ARMCX5-GPRASP2, GATA6, WIF1, PCDH7, ANKRD6, SMYD2, SLC15A2, NLRP11, FSIP1, TMA16, NPHP1,
SLFN12, EXOG, RBFOX1, GSTA4, GOT1, NOC3L, TM4SF18, PENK, PTHLH, UFSP2, ERI2, SLC30A7, TBX22, BCDIN3D, SPIDR, FAM227A, MREG, NPM1, CALN1, UBXN8, TAF9B, KDSR, SLIT1, MTMR6, LATS1,
CEBPD, KLK7, PPWD1, NSD2, GABPB1, HMGCLL1, RNF2, TFIP11, DLGAP2, KHDRBS1, EFCAB13, MAGEC2, WDR20, ZNF181, ENO4, EGLN3, PSAT1, TRIML1, SPTLC3, QRSL1, KIF14, BPY2, ZNF568, PRPF38A, WWP2,
USP18, HECTD2, ST3GAL5, SUPT20H, TERF1, MPDZ, ING5, BPY2C, BPY2B, ESM1, TEKT5, ELL2, RFC3, FOXR2, DNAJB6, ZNF692, MAP3K8, NUDT19, PRKD3, GNB4, SORCS3, GTPBP10, SUSD5, GOLGA6L10, CADM2,
SHCBP1, C14orf39, HNRNPH3, MBIP, ELAVL2, UTP25, CPED1, GIN1, CHRM2, SANBR, RNGTT, ITPRID2, CRH, PTPN22, HLCS, CA3, PIK3C2G, PTPRZ1, ATP5F1B, ZNF274, SLC8A3, OTULIN, MUCL3, PIGX, CNTD1,
CHRNA6, AMACR, SMIM11, ETV1, PRRG4, BAGE, ARID4A, FOXP2, CATSPERT, CFAP47, DARS1, PSMF1, CD96, VPS13A, UTY, DNA2, EML5, OR51E1, LRRC34, F2RL2, FPGT, TSTD3P, MTERF3, RPL22L1, CDK1,
KLF10, FAM3B, CDKN2B, SLC15A5, YPEL1, STX16, PLPP6, VPS41, ZDHHC17, GPX6, POLR1B, DHX36, ANK3, ZNF365, TOPORS, TTF2, GTF3C4, ERCC4, GATC, DPH6, SHOC1, ACTC1, RBMXL2, AK9, BORCS7,
SACM1L, TTF1, TMX1, AMER2, EID1, ZNF80, TMEM26, DNAJB9, OTOGL, SRI, TMEM147, LOX, SPTBN1, FAM218A, PDIA3, MARCKS, SUB1, LYRM2, TIMM21, XRN2, ENOPH1, ZNF267, FAM161A, ATF3, ANKFY1,
TSTD2, ZNF304, CNOT6L, SUGT1, SHPRH, YAP1, PCDH11Y, WIPF3, CXCL9, C15orf40, EXD2, HDHD2, LDB3, RWDD2A, TEX15, PCDH11X, PCDH10, COMMD6, TUBB2A, MATCAP2, CEP55, IL24, IFT70A, DNMT3A, CRYZ,
SPART, HAL, ARHGAP6, TREML4, NR2C1, GABRA6, IGSF11, EHD1, MAP4K5, MRE11, THAP5, DDX55, DDX60, SYNC, LIMK2, KDM4D, PI4K2B, LCORL, CAST, SPIN4, PCSK6, SMPX, TNFSF8, CLLU1, PNRC2,
MTMR10, TRIM9, MRPS35, GPR85, PPP1R8, NLGN4X, STAC, KLHL31, SLC35D1, ERICH3, LPAR5, TBX18, CHMP1B, INSM2, MLLT10, FADS1, NAP1L2, ANAPC13, MORC3, C15orf61, OTUD6B, DENND6A, SLC25A24, SH2D1B, TRIM2,
ZNF536, GOLGA1, ALG2, TTC19, GNB5, CFAP210, NOVA1, CHM, SECISBP2L, TM7SF3, RBBP9, RDX, PI4K2A, LEPR, GART, HPF1, RCN1, PHACTR2, ENSA, MGAT4A, SBSPON, C22orf39, TIAL1, RPGR, CDK13,
GXYLT1, RSRC2, MPP4, AP1AR, PARG, SEC23A, WNT5A, APOO, SGPP1, ENTPD5, CNN3, SPICE1, TMEM232, NME9, ABCD2, DCAF13, RELN, CCSAP, CHAC2, NCOA3, ZFY, BLZF1, NAA16, TRAT1, ZNF519,
ARHGEF10, ZNF548
